# ACTH-independent macronodular adrenal hyperplasia 2

Organism: Danio rerio
Source: Alliance of Genome Resources disease annotations
Evidence codes: IEA electronic annotation

An ACTH-independent macronodular adrenal hyperplasia that has material basis in a combination of autosomal dominant and second hit somatic mutation in the ARMC5 gene on chromosome 16p11.2.

Associated genes (1):
- armc5 (armadillo repeat containing 5): implicated via orthology, IEA based on ARMC5 (Hsa)

Identifier: DOID:0111624
Synonyms: AIMAH2; macronodular adrenal hyperplasia 2; primary macronodular adrenal hyperplasia
Parent terms: is a ACTH-independent macronodular adrenal hyperplasia; is a Cushing Syndrome
